# myotonic dystrophy type 1

Organism: Homo sapiens
Source: Alliance of Genome Resources disease annotations
Evidence codes: IAGP association of genotype and phenotype; IEA electronic annotation; IEP expression pattern

A myotonic disease that is characterized by progressive muscle wasting and weakness affecting the distal skeletal and smooth muscles of lower legs, hands, neck, and face along with myotonia and cataracts and has material basis in the autosomal dominant inheritance of the DMPK gene containing an expansion of a CTG trinucleotide repeat in the non-coding region.

Associated genes (12):
- CELF3 (CUGBP Elav-like family member 3): implicated via orthology, IEA based on bru3 (Dme)
- CELF4 (CUGBP Elav-like family member 4): implicated via orthology, IEA based on bru3 (Dme)
- CELF5 (CUGBP Elav-like family member 5): implicated via orthology, IEA based on bru3 (Dme)
- CELF6 (CUGBP Elav-like family member 6): implicated via orthology, IEA based on bru3 (Dme)
- DMPK (DM1 protein kinase): implicated, IAGP PMID:8595416; IAGP | implicated via orthology, IEA based on Dmpk (Mmu)
- LDB3 (LIM domain binding 3): marker, IEP PMID:24878509
- MBNL1 (muscleblind like splicing regulator 1): implicated via orthology, IEA based on mbl (Dme)
- MBNL2 (muscleblind like splicing regulator 2): implicated via orthology, IEA based on mbl (Dme)
- MBNL3 (muscleblind like splicing regulator 3): implicated via orthology, IEA based on mbl (Dme)
- RBFOX2 (RNA binding fox-1 homolog 2): marker, IEP PMID:32109384
- SIX4 (SIX homeobox 4): implicated via orthology, IEA based on unc-39 (Cel)
- SIX5 (SIX homeobox 5): implicated via orthology, IEA based on unc-39 (Cel)

Further genes annotated to more specific terms (2):
- HMGN2 (high mobility group nucleosomal binding domain 2)
- PITX2 (paired like homeodomain 2)

Identifier: DOID:11722
Synonyms: congenital myotonic dystrophies; congenital myotonic dystrophy; DM; DM1; dystrophia myotonica; dystrophia myotonica 1
Parent terms: is a myotonic disease; is a Nervous System Heredodegenerative Disorders
Child terms with annotated genes: Axenfeld-Rieger syndrome type 1 (2)
